# LCORL (ligand dependent nuclear receptor corepressor like)

Organism: Homo sapiens
Source: ChEA3 tissue library, lymphatic
Content: genes co-expressed with the factor in samples of this tissue

Co-expressed genes (300):
ZNF765 STXBP4 RP11-1023L17.1 KIF27 RP11-504P24.3 KCNJ13 GANC SUGT1 CREB1 DET1 RP11-646I6.3 GNRHR WRN SLC25A51 CERS6 CSNK1G1 RBBP4P2 CC2D2B RAB11FIP2 PUS7L ERCC4 RP11-33B1.1 TPTE2P2 OBI1 HLA-L
SBF2 RP11-252A24.2 DUSP19 RP11-458D21.5 CTD-2311M21.2 ROCK1 TMEM260 SUGT1P3 TPTEP1 INSL6 ZNF518A ZC3H10 RP11-381O7.3 ANKRD36C PARG ANKRD20A5P AC093642.5 HMBOX1 METTL15 TAOK1 LRRC37BP1 PDXDC2P IGFL4 LINC00680 ZNF778
PARGP1 CASP8AP2 C3orf38 BMS1P4 RP11-611O2.3 ULK4P2 POLR1HASP WHAMMP3 SMG1P6 LINC00674 STXBP5 ZNF605 OR2C3 UBE2Q2P1 DLEU1 RP11-113D6.10 RP11-495P10.10 RBM12B ZFY RP11-27I1.4 RP11-574E24.3 AC008132.13 PDPK2P GTF2IP7 FER1L5
SCAMP1 FBXO24 CCDC150P1 RP11-145E5.5 RP11-177B4.1 NKAPP1 GPR79P RP1-37E16.12 ARHGEF38 SYNJ2BP-COX16 MGAT2 ZFP90 RP11-23J9.7 RPL23AP34 SMIM8 ZNF761 KDM4A ST3GAL1P1 NBPF1 RIC1 IFT70B RP11-84A14.6 ZNF718 TSTD3P CCDC200
REP15 GHRL CCDC196 VMA12 SMURF2P1 ADRB3 PPP1R2 STRIP1 RP11-407P15.1 PDPK1 CD99P1 RPL23AP53 MISFA AC004381.8 MRPS31P4 GUSBP1 RNY4P13 MRPL35P3 UBE2Q2P2 ZNF813 BMS1 WASHC2EP SHQ1 ARMH4 CTD-2666L21.1
PFN1P3 RP11-50E11.2 RP11-453E17.3 RBM4B CSNK1A1 AC010980.2 ZNF286B XX-FW81066F1.2 C16orf82 INHCAP USP3 BMS1P2 RPS21P4 TRGV1 RP11-382B18.5 H3P4 ABO RP11-690I21.3 RP11-1223D19.1 RP11-402G3.3 TMEM231 RP11-23J9.6 CCDC180 CH17-478G19.2 PPP1R2P1
CST13P OR5BK1P PTCHD3P1 AC000095.12 SLC25A24P1 AC096579.13 SUGT1P1 AC009120.3 AC016582.2 WDR89 RP11-55J15.2 MRPS31P5 CSPG4P11 DCP1A CXorf51B ELOA TET1 CHRNB2 ALX3 LINC03124 AC130709.1 ANKRD18CP TUBA3C LRRC7 PKD1L3
PPP1R2B PFN1P4 RP11-505K9.4 CCDC192 ZBTB45P1 RP11-343C2.9 HSFY2 RP11-236F9.2 ARHGAP11B SEC22B SLC71A3P DNM1P51 RPL23AP87 FBXW8 PDXDC1 TMEM191C MTERF1 ERVMER34-1 ALG1L2 TPTE RP11-6B6.3 RP5-937E21.8 LRRC8B PDZK1P1 XXBAC-BPG32J3.20
RP11-403I13.4 RP11-274B21.13 ADAM7 BRD3OS NBPF5P RP11-104G3.2 TMC3 RP11-697N18.3 PGGT1B PSPC1P1 BRI3BP DEFB109D H2BC1 BMS1P7 RP11-262H14.11 AC005779.2 RFX4 RP11-403I13.9 RP11-74M13.5 AF011889.5 RP11-894J14.5 CTD-2547E10.6 RP11-69H7.2 RP4-614O4.11 GOLGA8M
PFN1P6 CH17-270A2.2 ZNF383 RP13-33H18.1 HAPSTR1 RP11-15H20.8 CATSPERZ RP11-128B16.5 HCG27 SUGT1P2 ULK4 RP11-402G3.5 GS1-114I9.3 ATE1OSP TRIM17 AC006116.20 CSPG4P5 TSSK1B GLUD1P2 AC213203.1 LINC01347 AC007272.3 HERC2P4 GS1-259H13.13 SRGAP2
RP3-511B24.5 RP13-210D15.9 RP11-111F5.5 VPS11 RP11-123K3.4 RP11-100G15.12 BEND3P1 SERGEF MRPS6P2 UCHL3 TRPC5OS RP3-461F17.3 DNAAF4 AC023908.1 FUT4 SEPTIN14P19 ZNF345 HCG22 RP11-1223D19.2 AP000304.12 JRK OR7E47P SEPTIN7P6 PRR4 RP11-43F13.1
AC010547.9 SLC30A5 FDPSP7 ZNF154 ESRRAP2 BEND3P3 TANGO6 API5 TIMM23B RP11-343C2.7 ZNF550 AC092835.2 ADAM20P1 AC011043.1 RP11-322N21.2 DCAF8L2 RP11-266K4.1 GCSHP3 RP11-795F19.5 RP11-295P9.13 EXO5 CCDC148 NKX6-2 BP-2171C21.2 CCDC197
